JEG-3
Homo sapiens, Harmonizome dataset COSMIC Cell Line Gene CNV Profiles

Set type: cell line
Association: gene-cell line associations by copy number variation of gene across cell lines
Measurement: copy number variation by microarray

High copy number (41):
RNPEP, CSRP1, ELF3, SHISA4, LMOD1, TIMM17A, IPO9, RPS10P7, PPP1R12B, KDM5B, SYT2, UBE2T, ARL8A, PTPN7, GPR37L1, PTPRVP, NFASC, PPP1R15B, PLEKHA6, REN, ETNK2, LRRN2, GOLT1A, PIK3C2B, KISS1,
LINC00628, LGR6, MDM4, LINC00303, LAX1, SNORA77, SOX13, ZBED6, LINC00260, SNRPE, ZC3H11A, ATP2B4, DGKB, NAV1, MIR1231, MIR5191

Low copy number (1):
UGT2B28
